abnormal t cell morphology
Mus musculus (genes given as human orthologs), Harmonizome dataset MPO Gene-Phenotype Associations

A structural T cell anomaly. (Human Phenotype Ontology, HP_0030332)

Link: http://www.informatics.jax.org/searches/Phat.cgi?id=MP:0008037
Set type: phenotype
Association: gene-phenotype associations from phenotyping studies of knockout mice
Measurement: association by various assays depending on phenotype

Genes (716):
ABCB1, ABCG1, ABL1, ACE, ACKR4, ACP2, ACSL3, ADA, ADCYAP1, ADGRB1, ADRM1, AFF1, AHNAK, AIRE, AKAP9, ANPEP, AP1G1, APC, APEX2, APOE, APPL1, ARHGDIA, ARHGDIB, ARHGEF1, ARHGEF6,
ARID4A, ARID5A, ARID5B, ARL4D, ASXL1, ATF2, ATM, ATP11C, B2M, B3GNT2, B3GNT6, B9D1, BACH2, BAD, BATF, BATF3, BAX, BBC3, BCL10, BCL11A, BCL11B, BCL2, BCL2L1, BCL2L11, BCL6,
BCL6B, BCLAF1, BHLHE40, BHLHE41, BIRC2, BIRC3, BLNK, BMAL1, BMF, BRAF, BTK, BTLA, C3AR1, CACNB4, CACYBP, CADM1, CARD11, CARM1, CARMIL2, CASP3, CBFB, CBL, CBLB, CBX2, CCDC86,
CCL13, CCL19, CCL25, CCL5, CCNB2, CCND3, CCR1, CCR10, CCR2, CCR4, CCR5, CCR6, CCR7, CCR9, CD151, CD19, CD1D, CD226, CD247, CD27, CD274, CD276, CD28, CD2AP, CD3D,
CD3E, CD3G, CD4, CD40LG, CD44, CD47, CD48, CD5, CD5L, CD69, CD7, CD70, CD74, CD79A, CD81, CD83, CD84, CD86, CD8A, CD8B, CDK5RAP2, CDK6, CDKN1A, CDKN1B, CDKN2A,
CDKN2C, CDS2, CHD2, CHD7, CHI3L1, CHST1, CHST3, CIITA, CISH, CLEC10A, CLEC4G, CLEC6A, CLPP, COL10A1, COMMD3-BMI1, CORO1A, CPAP, CREBBP, CRH, CRIP3, CRLF2, CRTAM, CSF1, CTLA4, CTSD,
CTSE, CTSV, CUX1, CXCL10, CXCL16, CXCR2, CXCR4, CYBC1, CYCS, CYLD, CYP27B1, CYTIP, DBNL, DCBLD2, DCK, DCLRE1C, DDIT3, DEF6, DGKA, DGKZ, DIAPH1, DLL1, DMTF1, DNAJC15, DNMT3B,
DNTT, DOCK2, DOCK8, DOK1, DTX1, DUSP10, DUSP4, E2F1, E2F2, E2F4, EBAG9, EBI3, EIF2AK2, EIF2B5, ELF4, ELK4, ENTPD7, EOMES, EP300, EPHB6, EPM2A, ERAP1, ESR1, ETS1, EWSR1,
FADS1, FARSA, FAS, FASLG, FBN1, FBXO7, FCER1G, FCMR, FFAR2, FLI1, FLT3, FLT3LG, FOS, FOXN1, FOXO3, FOXP2, FOXP3, FYB1, FYN, G6PC2, GABPA, GADD45A, GADD45B, GADD45G, GALNT1,
GALR2, GATA3, GCLC, GFI1, GIMAP1-GIMAP5, GIMAP6, GNAI2, GON4L, GPER1, GPR132, GPR15, GPR83, GRAP, GRAP2, H2AX, HAVCR1, HAVCR2, HAX1, HCLS1, HCST, HELLS, HIVEP2, HIVEP3, HLA-A, HLA-DMA,
HLA-DOA, HLA-DQA1, HLA-DQB1, HLA-G, HMGN5, HNRNPLL, HP1BP3, HR, HRH1, HSH2D, HTRA2, ICOS, ICOSLG, ID2, ID3, IDO1, IER3, IFITM1, IFNB1, IFNG, IFNGR1, IFNGR2, IGHM, IKBKG, IKZF1,
IKZF3, IL10, IL12B, IL12RB2, IL13, IL13RA1, IL15, IL15RA, IL17A, IL17C, IL17F, IL17RA, IL17RB, IL18, IL1R1, IL1RN, IL2, IL20RB, IL21, IL21R, IL23A, IL23R, IL25, IL27, IL27RA,
IL2RA, IL2RB, IL2RG, IL31RA, IL36R, IL4, IL4R, IL5RA, IL6, IL6ST, IL7, IL7R, IL9R, IMPDH1, ING1, INPP5D, IRF1, IRF2, IRF4, IRF8, ITFG2, ITGA4, ITGA6, ITGAD, ITGAE,
ITGAL, ITGAM, ITGAX, ITGB2, ITGB7, ITK, ITPKB, JAG2, JAK1, JAK3, JUND, KAT6A, KAZN, KCNJ12, KDELR1, KIAA1549L, KIFAP3, KIT, KITLG, KLF13, KLHDC2, KLRK1, KMT2E, KMT5B, KRAS,
KSR1, LAG3, LAIR1, LAMA2, LAPTM5, LAT, LAT2, LAX1, LBR, LCK, LCP2, LECT2, LEP, LEPR, LGALS3, LGALS9B, LIF, LIG4, LRFN2, LRMDA, LTA, LTBR, LY75, LY9, LYL1,
LYN, LYST, MALT1, MAML1, MAN2A1, MAP3K14, MAP3K2, MAP3K8, MAP4K1, MAP4K3, MAP4K5, MAPK14, MAPK3, MAPK8, MAPK9, MARCHF1, MARCHF7, MARK2, MAVS, MBP, MCL1, MCM4, MDM2, MEFV, MERTK,
MGAT2, MIR155, MIR181D, MMP19, MMP9, MOG, MPG, MPZL2, MR1, MRC1, MSI2, MTA2, MTOR, MXI1, MYB, MYC, MYSM1, NBN, NCAPH2, NCKAP1L, NCOA3, NCOR1, NCR1, NDFIP1, NDST3,
NEDD4, NFAT5, NFATC1, NFATC2, NFATC2IP, NFE2L2, NFIL3, NFKB1, NFKB2, NFKBIA, NFKBIB, NFKBID, NFKBIE, NFKBIZ, NHEJ1, NKX2-3, NLK, NLRC5, NLRP3, NOD2, NOS2, NOTCH1, NOTCH3, NPY1R, NR1D2,
NR3C1, NRAS, NUP98, ORAI1, P2RX5, PAG1, PARL, PARVB, PATZ1, PAWR, PAX1, PAX5, PBX1, PCGF2, PCSK1, PDCD1, PDCD1LG2, PEDS1, PEX3, PFDN1, PGAP3, PGM3, PI16, PIGR, PIK3C2A,
PIK3CG, PIM2, PITX3, PKNOX1, PLA2G10, PLA2G2D, PLA2G6, PLAU, PNP, POLB, POU2AF1, PPIA, PPM1D, PPP3CA, PPP3CB, PPP5C, PRDX1, PRF1, PRKCE, PRKCH, PRKCQ, PRKDC, PRMT3, PRSS50, PSMB10,
PSMB11, PSMB9, PSME3, PTCRA, PTGER1, PTGER4, PTPN13, PTPN2, PTPN22, PTPN9, PTPRC, PTPRCAP, PTTG1, RAC2, RAD50, RAG1, RAG2, RAP1A, RASA3, RASGRP1, RASSF2, RASSF5, RBBP7, RC3H1, RCAN1,
REG3G, REL, RELA, RELB, RFTN1, RFX5, RGS2, RGS3, RHBDF2, RHOH, RIGI, RIPK1, RIPK2, RNASE10, RNF128, RNF168, RNF8, RORC, RPL22, RRAS, RRAS2, RSAD2, RUNX1, RUNX2, RUNX3,
RUVBL2, RXRA, S1PR1, S1PR2, SAC3D1, SACK1G, SAMSN1, SAP130, SASH3, SATB1, SCARF1, SCMH1, SELENOK, SELL, SEMA4A, SEMA4D, SEMA5B, SERPINB9, SERPINI2, SETD1A, SETD5, SETDB1, SETMAR, SGMS1, SGO1,
SGPL1, SH2D1A, SH2D2A, SHARPIN, SHCBP1, SIAE, SIGLEC1, SIRPA, SIRT1, SIRT2, SIRT6, SIT1, SKAP1, SKIL, SLA, SLC39A3, SLCO1A2, SMAD3, SMC3, SMS, SNAI2, SOCS1, SOX13, SP3, SPI1,
SPN, SPNS2, SPPL2A, SPTA1, ST14, ST8SIA1, STAT1, STAT2, STAT3, STAT4, STAT5B, STAT6, STK17B, STK4, SUCNR1, SYK, SYTL1, TACC3, TAP1, TAP2, TAPBP, TBATA, TBC1D10C, TBK1, TBX21,
TCF12, TCF3, TCF4, TCF7, TCIRG1, TDP2, TERC, TESPA1, TET2, TFAP4, TGFB1, THBS1, THEMIS, TICAM1, TIGIT, TIMMDC1, TIPE2, TLR2, TMEM127, TMEM98, TNF, TNFAIP3, TNFRSF11A, TNFRSF13C, TNFRSF14,
TNFRSF18, TNFRSF1B, TNFRSF21, TNFRSF25, TNFRSF4, TNFRSF8, TNFRSF9, TNFSF10, TNFSF11, TNFSF12, TNFSF13, TNFSF13B, TNFSF14, TNFSF15, TNFSF4, TNIP1, TOM1L2, TOX, TP53, TP53BP1, TPP2, TRAF1, TRAF2, TRAF3, TRAF5,
TRBV14, TRIB2, TRIM21, TSC22D3, TSLP, TSPAN32, TWSG1, TXNIP, TYK2, TYROBP, UBE2B, UBE2N, UNC13D, UNC93B1, USP42, VAV1, VCAM1, VDR, VTCN1, WAS, WDR37, WDTC1, WIPF1, WNT1, WNT4,
WTAP, XCL1, XPNPEP1, XRCC5, XRCC6, ZAP70, ZBTB1, ZBTB16, ZBTB32, ZBTB7B, ZC3H12A, ZC3H12D, ZEB1, ZNF175, ZNF335, ZP1
